Disease: Adult Langerhans Cell Histiocytosis
Species: Homo sapiens
Database: DisGeNET, all sources
UMLS: C3900100
Class: Neoplastic Process

Score 0.1 to 0.3 (1):
- BRAF (B-Raf proto-oncogene, serine/threonine kinase)

Score below 0.1, mostly text-mined (39):
- MAP2K1 (mitogen-activated protein kinase kinase 1)
- IL17A (interleukin 17A)
- CD1A (CD1a molecule)
- NOTCH1 (notch receptor 1)
- S100A1 (S100 calcium binding protein A1)
- S100B (S100 calcium binding protein B)
- SMUG1 (single-strand-selective monofunctional uracil-DNA glycosylase 1)
- AR (androgen receptor)
- ARAF (A-Raf proto-oncogene, serine/threonine kinase)
- CCND1 (cyclin D1)
- BCL2 (BCL2 apoptosis regulator)
- CSF2 (colony stimulating factor 2)
- EPHB2 (EPH receptor B2)
- GNA11 (G protein subunit alpha 11)
- GNAQ (G protein subunit alpha q)
- HLA-A (major histocompatibility complex, class I, A)
- HLA-DRB1 (major histocompatibility complex, class II, DR beta 1)
- IFNG (interferon gamma)
- IFNGR1 (interferon gamma receptor 1)
- IL1A (interleukin 1 alpha)
- IL1B (interleukin 1 beta)
- JAK2 (Janus kinase 2)
- KIR2DL4 (killer cell immunoglobulin like receptor, two Ig domains and long cytoplasmic tail 4)
- KIT (KIT proto-oncogene, receptor tyrosine kinase)
- LIF (LIF interleukin 6 family cytokine)
- MAP3K1 (mitogen-activated protein kinase kinase kinase 1)
- MME (membrane metalloendopeptidase)
- NTRK3 (neurotrophic receptor tyrosine kinase 3)
- TNFRSF11B (TNF receptor superfamily member 11b)
- PDGFRA (platelet derived growth factor receptor alpha)
- MAPK1 (mitogen-activated protein kinase 1)
- CCL22 (C-C motif chemokine ligand 22)
- SPP1 (secreted phosphoprotein 1)
- TNF (tumor necrosis factor)
- U2AF1 (U2 small nuclear RNA auxiliary factor 1)
- CD83 (CD83 molecule)
- POSTN (periostin)
- PLEKHA6 (pleckstrin homology domain containing A6)
- FOXP3 (forkhead box P3)
